ZNF778 (zinc finger protein 778)
Homo sapiens, ChEA3 tissue library, prostate

Content: genes co-expressed with the factor in samples of this tissue

Co-expressed genes (300):
CENPBD1P, RP11-438J1.1, KRT89P, RP11-755J8.1, SSR4P1, CTD-2331H12.8, RP11-15H20.8, CCDC134, SLC25A52, ZNF883, LYPD8, RPL7L1, KRT8P46, ITFG1, CHRNA5, BRI3BP, AC009302.2, EEF2KMT, NEK8, C10orf62, MFAP3L, MED28P7, ZBED4, CCAR1, FKBP4,
BLTP2, BLTP3A, FAM27D1, CSMD1, DAGLA, USP10, LRFN1, RP11-403B2.3, ADGRL1, AC009487.6, SEPTIN3, NBEAP3, FAM86EP, MLEC, GTF2H2C, ADPRHL1, NPIPA5, FRG1JP, ADAM11, ZNF595, ST3GAL1, RP5-875O13.7, CMTM4, SLC30A5, NCAM2,
LRRC37A9P, AC007875.2, PDPK1, FSD2, RP11-27I1.4, FRMPD1, POLR3H, SERBP1P1, TNFRSF10D, RAB3A, GTF2A1, ZBTB45, BP-2189O9.2, NALF2, DKC1, RBM15B, NDUFS7, NETO1, NUDT19, CASTOR2, AC025335.1, BPHL, POLDIP2, FBXL17, LRRC58,
PMS2P4, FECH, STRBP, GRK1, FOXRED2, TUBBP5, GSR, LHX2, FAM86C1P, MTND4LP30, RP11-611O2.3, ST7, EMG1, MME, RPL37P2, NOP56, ANKRD18EP, FRG1GP, MKRN3, CTD-2192J16.24, RP11-701H24.9, RHOQP2, ZNF232, BRD3OS, METTL16,
SEC23IP, HERC2P4, RP1-102E24.1, ABC13-47656900H15.1, PAICSP4, ZNF28, SNAP29, SVIP, NPM1P14, ADAT1, SPDYE22P, TMEM191B, LIAT1, ZNF730, NEURL4, RP11-566K19.8, TBC1D14, ALG10, EIF4G1, ZKSCAN2, RP11-618P13.1, YWHAE, AC115617.2, AIDA, USP22,
RP11-1099M24.7, TOP1, PNRC2P1, TPMTP1, RP11-514O12.4, LA16C-60H5.7, FCGR2A, TRAM1L1, CSAG3, RP11-1223D19.2, RPL3P7, DUXA, RSL24D1P1, RP11-848G14.2, VTA1, FRAT2, TDH, MPP2, SLC25A15, KRT18P62, ST13, TUBBP2, AC097533.1, KRT18P64, CH507-42P11.1,
ZNF174, CLPB, ALOX15, ZNF736P8Y, PPAT, ANTXRL, MTND6P2, DUXAP8, RP11-20I23.3, TSPEAR, RPL7AP14, ZNF57, RP11-1217F2.9, RP11-385M4.3, RP11-570P14.1, FLVCR2, PSPC1P1, LRRC37A15P, HSPA14, ARHGAP19, RPL21P12, RP11-1094M14.7, FAM86JP, ABCC6P1, CSAG1,
SMIM10L2B, STXBP5L, WDR88, HTR2C, PABPC5, PPP3CA, PNPO, ZNF420, EIF1AXP2, FTH1P21, MED1, SBNO1, MYH10, AC037459.4, EIF4A1, MAGEA2B, C6orf120, CCDC47, FOXO3B, CBX6, KDM6A, ANKRD20A17P, ATMIN, SPECC1L, AQP4,
HINT3, LMLN, RPL23A, NOP14, GTF2H2, ZBED3, ZC3H10, IDE, MAGEA3, U91328.2, VMA12, HSD17B1P1, DIS3L, RP11-467L19.11, GPAM, RCL1, ZBTB42, HIRA, SLC50A1, CYP2C18, IGHV1OR15-6, RHOXF1P1, TADA2B, KIF3B, RP11-248C1.3,
SLC46A1, C22orf46P, TRPM2, RP11-302B13.5, TMEM97, ME1, CPSF2, GTF2H2B, CPT1A, PDP2, IL6STP1, ZNRF1, PTCD2, ENO1P4, AKTIP, CS, NUP88, SRSF8, RP11-343C2.9, MMP16, U47924.6, SNUPN, EN2, PMS2, ZNF747,
HPR, HOXC13, MAGEA6, RP11-475I24.9, CCDC85C, UNC119B, RP11-497H16.7, GSE1, RP11-249L21.4, SLC39A8, BMS1, NUS1, HES7, PODXL2, IFT70A, GOLGA2P8, IGLL3P, APOBEC3F, DDX6, POFUT1, HNRNPA1P16, ZIC5, PDHX, RP11-111F5.5, FAM53C,
SH3BGR, USP54, ABCA3, UBE3C, GNL3, NDUFV2P1, CYP2C19, AGAP13P, PRKAR2A, UBAP2L, MAPK8IP1, GSPT1, RP11-341B24.3, GCSH, OR8G5, JPT2, SCAND3, KRTAP5-2, DUXAP9, SMIM10L2A, RP11-104G3.2, DBT, PRKACB, C3orf85, PARP1
